# myoclonic dystonia 11

Organism: Caenorhabditis elegans
Source: Alliance of Genome Resources disease annotations
Evidence codes: IEA electronic annotation

A myoclonic dystonia that is characterized by myoclonic jerks affecting mostly proximal muscles, and has material basis in autosomal dominant inheritance of heterozygous mutation in the epsilon-sarcoglycan gene (SGCE) on chromosome 7q21.

Associated genes (1):
- sgca-1 (CADG domain-containing protein;Dystroglycan-type cadherin-like domain-containing protein): implicated via orthology, IEA based on SGCE (Hsa), Sgce (Mmu)

Identifier: DOID:0090034
Synonyms: dystonia 11; DYT11; SGCE-related condition; SGCE-RELATED DISORDERS
Parent terms: is a autosomal dominant disease; is a myoclonic dystonia
